Relations of Homo sapiens CYGB in MSigDB transcription factor motif sets, through Pathway Commons

CYGB has its expression controlled by CBFA2T2; CBFA2T3; GTF2A1; GTF2A2; LEF1; RUNX1; SP1.